microRNA set: High confidence set
Species: Homo sapiens
Database: miEAA, miRBase High confidence mature

microRNAs (897):
hsa-miR-3059-3p, hsa-miR-4687-5p, hsa-miR-550a-3-5p, hsa-miR-105-5p, hsa-miR-18b-3p, hsa-miR-33a-5p, hsa-miR-222-3p, hsa-miR-191-5p, hsa-miR-615-3p, hsa-miR-106a-3p, hsa-miR-5583-5p, hsa-miR-153-5p, hsa-miR-2276-5p, hsa-miR-885-5p, hsa-miR-33b-3p, hsa-miR-577, hsa-miR-4661-5p, hsa-miR-676-3p, hsa-miR-204-5p, hsa-miR-452-3p, hsa-miR-5001-5p, hsa-miR-3158-3p, hsa-miR-4786-3p, hsa-miR-6834-5p, hsa-miR-4670-5p,
hsa-miR-29b-1-5p, hsa-miR-101-2-5p, hsa-miR-365a-3p, hsa-miR-380-5p, hsa-miR-374b-5p, hsa-miR-154-3p, hsa-let-7a-3p, hsa-miR-4761-3p, hsa-miR-550a-3p, hsa-miR-205-3p, hsa-miR-520a-3p, hsa-miR-96-3p, hsa-miR-7161-3p, hsa-miR-188-3p, hsa-miR-3127-5p, hsa-miR-548av-3p, hsa-miR-31-3p, hsa-miR-499a-5p, hsa-miR-182-3p, hsa-miR-192-5p, hsa-miR-185-5p, hsa-miR-512-3p, hsa-miR-4661-3p, hsa-miR-892c-3p, hsa-miR-411-5p,
hsa-miR-92a-1-5p, hsa-miR-1343-3p, hsa-miR-30c-1-3p, hsa-miR-500a-3p, hsa-miR-323a-5p, hsa-miR-137-5p, hsa-miR-27a-3p, hsa-miR-196a-3p, hsa-miR-199a-3p, hsa-miR-1-3p, hsa-miR-154-5p, hsa-miR-127-3p, hsa-miR-518e-3p, hsa-miR-100-3p, hsa-miR-642a-5p, hsa-miR-301a-3p, hsa-miR-605-5p, hsa-miR-1185-2-3p, hsa-miR-4659a-5p, hsa-miR-3619-5p, hsa-miR-4749-3p, hsa-miR-134-5p, hsa-miR-671-5p, hsa-miR-671-3p, hsa-miR-3688-5p,
hsa-miR-223-3p, hsa-miR-200b-3p, hsa-miR-5586-5p, hsa-miR-142-3p, hsa-miR-101-3p, hsa-miR-130a-5p, hsa-miR-642b-5p, hsa-miR-518f-3p, hsa-miR-625-5p, hsa-miR-1306-3p, hsa-miR-548j-3p, hsa-miR-150-5p, hsa-miR-152-5p, hsa-miR-625-3p, hsa-miR-4677-3p, hsa-miR-450b-3p, hsa-miR-6720-5p, hsa-miR-219b-3p, hsa-miR-532-5p, hsa-miR-585-3p, hsa-miR-758-3p, hsa-miR-345-5p, hsa-miR-4802-5p, hsa-miR-2114-3p, hsa-miR-548x-5p,
hsa-miR-6793-5p, hsa-miR-19b-2-5p, hsa-let-7a-5p, hsa-miR-502-3p, hsa-miR-876-5p, hsa-miR-323b-3p, hsa-let-7g-5p, hsa-miR-296-5p, hsa-miR-3663-3p, hsa-miR-3180-3p, hsa-miR-576-5p, hsa-miR-523-3p, hsa-miR-2277-5p, hsa-miR-3942-3p, hsa-miR-34c-5p, hsa-miR-24-3p, hsa-miR-335-3p, hsa-miR-514b-3p, hsa-miR-486-5p, hsa-miR-1296-5p, hsa-miR-548ar-5p, hsa-miR-548ar-3p, hsa-miR-423-3p, hsa-miR-3664-3p, hsa-miR-758-5p,
hsa-let-7d-5p, hsa-miR-514a-3p, hsa-miR-548ap-5p, hsa-miR-377-5p, hsa-miR-376c-5p, hsa-miR-513b-5p, hsa-miR-675-5p, hsa-miR-2114-5p, hsa-miR-941, hsa-miR-30c-2-3p, hsa-miR-769-5p, hsa-miR-1307-3p, hsa-miR-450a-2-3p, hsa-miR-664a-5p, hsa-miR-92a-2-5p, hsa-miR-125b-5p, hsa-miR-4728-3p, hsa-miR-137-3p, hsa-miR-181a-3p, hsa-miR-3688-3p, hsa-miR-126-3p, hsa-miR-642b-3p, hsa-miR-605-3p, hsa-miR-3928-5p, hsa-miR-31-5p,
hsa-miR-365b-3p, hsa-miR-24-1-5p, hsa-miR-4662a-3p, hsa-miR-29c-5p, hsa-miR-4793-3p, hsa-miR-190a-3p, hsa-miR-503-3p, hsa-miR-224-3p, hsa-miR-130a-3p, hsa-miR-339-3p, hsa-miR-149-3p, hsa-miR-18b-5p, hsa-miR-514a-5p, hsa-miR-148a-3p, hsa-miR-760, hsa-miR-651-5p, hsa-miR-15b-5p, hsa-miR-508-3p, hsa-miR-664b-3p, hsa-miR-6735-3p, hsa-miR-769-3p, hsa-miR-26a-2-3p, hsa-miR-6842-5p, hsa-miR-4778-5p, hsa-miR-196b-5p,
hsa-miR-598-5p, hsa-miR-708-5p, hsa-miR-5187-3p, hsa-miR-653-3p, hsa-miR-513b-3p, hsa-miR-7111-3p, hsa-miR-493-5p, hsa-miR-544a, hsa-miR-545-5p, hsa-miR-582-3p, hsa-miR-519a-5p, hsa-miR-128-1-5p, hsa-miR-654-5p, hsa-miR-548d-5p, hsa-miR-551b-5p, hsa-miR-2277-3p, hsa-miR-99a-5p, hsa-miR-1276, hsa-miR-2116-3p, hsa-miR-4677-5p, hsa-miR-4524a-5p, hsa-miR-3940-3p, hsa-miR-584-5p, hsa-miR-6791-3p, hsa-miR-490-5p,
hsa-miR-30b-3p, hsa-miR-101-5p, hsa-miR-518c-3p, hsa-miR-200a-5p, hsa-miR-6734-5p, hsa-miR-582-5p, hsa-miR-519c-5p, hsa-miR-20a-5p, hsa-miR-548at-5p, hsa-miR-138-5p, hsa-miR-16-1-3p, hsa-miR-4707-5p, hsa-miR-4433b-5p, hsa-miR-643, hsa-miR-433-3p, hsa-miR-5187-5p, hsa-miR-148a-5p, hsa-miR-876-3p, hsa-miR-6770-3p, hsa-miR-340-3p, hsa-miR-642a-3p, hsa-miR-5010-3p, hsa-miR-3194-5p, hsa-miR-145-5p, hsa-miR-150-3p,
hsa-miR-3942-5p, hsa-miR-34a-5p, hsa-miR-708-3p, hsa-miR-526b-5p, hsa-miR-892c-5p, hsa-miR-488-5p, hsa-miR-33b-5p, hsa-miR-548g-3p, hsa-miR-132-3p, hsa-miR-1914-3p, hsa-miR-518f-5p, hsa-miR-199b-5p, hsa-miR-937-5p, hsa-miR-296-3p, hsa-miR-6734-3p, hsa-miR-3619-3p, hsa-miR-125a-5p, hsa-miR-187-3p, hsa-miR-4802-3p, hsa-miR-6840-5p, hsa-miR-96-5p, hsa-miR-3187-5p, hsa-miR-30a-3p, hsa-miR-194-5p, hsa-miR-155-3p,
hsa-miR-513c-3p, hsa-miR-6511a-5p, hsa-miR-651-3p, hsa-miR-501-5p, hsa-miR-19b-1-5p, hsa-miR-452-5p, hsa-miR-200b-5p, hsa-miR-6733-5p, hsa-miR-148b-5p, hsa-miR-365a-5p, hsa-miR-135a-5p, hsa-miR-1180-5p, hsa-miR-136-5p, hsa-miR-187-5p, hsa-miR-548aq-3p, hsa-miR-219b-5p, hsa-miR-205-5p, hsa-miR-337-5p, hsa-miR-3064-3p, hsa-miR-655-3p, hsa-miR-30b-5p, hsa-miR-5010-5p, hsa-miR-122-5p, hsa-miR-501-3p, hsa-miR-330-3p,
hsa-miR-3126-5p, hsa-miR-504-5p, hsa-miR-16-5p, hsa-miR-486-3p, hsa-miR-107, hsa-miR-146a-3p, hsa-miR-6833-5p, hsa-miR-766-5p, hsa-miR-218-5p, hsa-miR-27b-5p, hsa-miR-483-5p, hsa-miR-520b-5p, hsa-miR-766-3p, hsa-miR-6511a-3p, hsa-miR-3126-3p, hsa-miR-513a-3p, hsa-miR-449c-5p, hsa-miR-9-3p, hsa-miR-548e-3p, hsa-miR-3157-5p, hsa-miR-376c-3p, hsa-miR-382-5p, hsa-miR-129-2-3p, hsa-miR-4778-3p, hsa-miR-4772-3p,
hsa-miR-374a-3p, hsa-miR-3622a-5p, hsa-miR-491-3p, hsa-miR-141-3p, hsa-miR-129-5p, hsa-miR-7161-5p, hsa-miR-141-5p, hsa-miR-301b-3p, hsa-miR-3617-3p, hsa-miR-1249-3p, hsa-miR-3177-3p, hsa-miR-1912-3p, hsa-miR-574-3p, hsa-miR-3173-5p, hsa-miR-656-3p, hsa-let-7g-3p, hsa-miR-4670-3p, hsa-miR-196b-3p, hsa-miR-877-3p, hsa-miR-548ae-3p, hsa-miR-2681-5p, hsa-miR-502-5p, hsa-miR-345-3p, hsa-miR-616-3p, hsa-miR-34b-3p,
hsa-miR-519b-5p, hsa-miR-9-5p, hsa-miR-142-5p, hsa-miR-584-3p, hsa-miR-548ay-3p, hsa-miR-548am-3p, hsa-miR-1537-5p, hsa-miR-132-5p, hsa-miR-202-5p, hsa-miR-487a-5p, hsa-miR-185-3p, hsa-miR-654-3p, hsa-miR-92b-3p, hsa-miR-330-5p, hsa-miR-212-3p, hsa-miR-1249-5p, hsa-miR-660-3p, hsa-miR-7-1-3p, hsa-let-7c-5p, hsa-miR-3158-5p, hsa-miR-362-5p, hsa-miR-506-3p, hsa-miR-4659b-5p, hsa-miR-133a-3p, hsa-miR-675-3p,
hsa-miR-519c-3p, hsa-miR-194-3p, hsa-miR-508-5p, hsa-miR-6807-3p, hsa-miR-337-3p, hsa-miR-140-5p, hsa-miR-379-5p, hsa-miR-548b-3p, hsa-miR-3616-3p, hsa-miR-1306-5p, hsa-miR-379-3p, hsa-miR-144-5p, hsa-miR-124-3p, hsa-miR-3200-5p, hsa-miR-3059-5p, hsa-miR-4749-5p, hsa-miR-6769a-3p, hsa-miR-503-5p, hsa-miR-197-3p, hsa-miR-99b-5p, hsa-miR-216a-3p, hsa-miR-197-5p, hsa-miR-149-5p, hsa-miR-181b-2-3p, hsa-miR-3065-5p,
hsa-miR-29b-2-5p, hsa-miR-551b-3p, hsa-miR-485-3p, hsa-miR-214-5p, hsa-miR-29c-3p, hsa-miR-199a-5p, hsa-miR-26a-5p, hsa-miR-4676-5p, hsa-miR-1287-5p, hsa-miR-548d-3p, hsa-miR-942-3p, hsa-miR-519a-2-5p, hsa-miR-377-3p, hsa-miR-627-3p, hsa-miR-1537-3p, hsa-miR-409-3p, hsa-miR-122b-5p, hsa-miR-520c-3p, hsa-miR-590-3p, hsa-miR-20b-3p, hsa-miR-23a-5p, hsa-miR-2115-5p, hsa-miR-127-5p, hsa-miR-4755-3p, hsa-miR-576-3p,
hsa-miR-152-3p, hsa-miR-6514-5p, hsa-miR-3677-5p, hsa-miR-214-3p, hsa-miR-664b-5p, hsa-miR-196a-1-3p, hsa-miR-449b-3p, hsa-miR-3157-3p, hsa-miR-5001-3p, hsa-miR-4659b-3p, hsa-miR-125b-1-3p, hsa-miR-30e-5p, hsa-miR-494-5p, hsa-miR-130b-3p, hsa-miR-200c-3p, hsa-miR-4684-3p, hsa-miR-548as-3p, hsa-miR-134-3p, hsa-miR-98-5p, hsa-miR-29a-5p, hsa-miR-208a-3p, hsa-miR-10a-3p, hsa-miR-3140-5p, hsa-miR-424-3p, hsa-miR-6742-3p,
hsa-miR-495-5p, hsa-miR-3085-5p, hsa-miR-3085-3p, hsa-miR-361-3p, hsa-miR-499a-3p, hsa-miR-16-2-3p, hsa-miR-4796-3p, hsa-miR-6820-3p, hsa-miR-511-5p, hsa-miR-4728-5p, hsa-miR-495-3p, hsa-miR-219a-2-3p, hsa-miR-548o-5p, hsa-miR-520a-5p, hsa-miR-3145-5p, hsa-let-7i-3p, hsa-miR-574-5p, hsa-miR-34c-3p, hsa-miR-374a-5p, hsa-miR-129-1-3p, hsa-miR-146b-3p, hsa-miR-374b-3p, hsa-miR-34a-3p, hsa-miR-409-5p, hsa-miR-6742-5p,
hsa-miR-140-3p, hsa-miR-365b-5p, hsa-miR-660-5p, hsa-miR-541-5p, hsa-miR-1301-3p, hsa-miR-93-3p, hsa-miR-598-3p, hsa-miR-877-5p, hsa-miR-212-5p, hsa-miR-450a-1-3p, hsa-miR-3145-3p, hsa-miR-548az-3p, hsa-miR-490-3p, hsa-miR-6720-3p, hsa-miR-1185-5p, hsa-miR-513c-5p, hsa-miR-1277-5p, hsa-miR-4659a-3p, hsa-miR-450a-5p, hsa-miR-186-3p, hsa-miR-125b-2-3p, hsa-miR-889-3p, hsa-miR-196a-5p, hsa-miR-1245a, hsa-miR-1287-3p,
hsa-miR-99a-3p, hsa-miR-135b-3p, hsa-miR-224-5p, hsa-miR-92b-5p, hsa-miR-378a-3p, hsa-miR-144-3p, hsa-miR-506-5p, hsa-miR-33a-3p, hsa-miR-21-3p, hsa-miR-376b-3p, hsa-miR-6791-5p, hsa-miR-6509-5p, hsa-miR-382-3p, hsa-miR-548am-5p, hsa-miR-2116-5p, hsa-miR-2467-5p, hsa-miR-526b-3p, hsa-miR-4746-3p, hsa-miR-874-5p, hsa-miR-548as-5p, hsa-miR-128-3p, hsa-miR-3187-3p, hsa-miR-218-2-3p, hsa-miR-539-3p, hsa-miR-147b-3p,
hsa-miR-767-5p, hsa-miR-597-3p, hsa-miR-6509-3p, hsa-miR-17-5p, hsa-miR-887-3p, hsa-miR-200a-3p, hsa-miR-542-3p, hsa-miR-7-2-3p, hsa-miR-410-5p, hsa-miR-450b-5p, hsa-miR-139-3p, hsa-miR-4772-5p, hsa-miR-548ay-5p, hsa-miR-548x-3p, hsa-miR-211-5p, hsa-miR-1343-5p, hsa-miR-548at-3p, hsa-miR-513a-5p, hsa-miR-181b-5p, hsa-miR-509-3-5p, hsa-miR-627-5p, hsa-miR-541-3p, hsa-miR-28-3p, hsa-miR-3944-3p, hsa-miR-1304-3p,
hsa-miR-1910-5p, hsa-miR-1252-3p, hsa-miR-219a-1-3p, hsa-miR-27b-3p, hsa-miR-556-5p, hsa-miR-579-5p, hsa-miR-363-3p, hsa-miR-410-3p, hsa-miR-200c-5p, hsa-miR-381-3p, hsa-miR-2681-3p, hsa-miR-29a-3p, hsa-miR-338-5p, hsa-miR-579-3p, hsa-miR-2467-3p, hsa-miR-429, hsa-miR-3605-3p, hsa-miR-1910-3p, hsa-miR-361-5p, hsa-miR-324-3p, hsa-miR-616-5p, hsa-miR-324-5p, hsa-miR-211-3p, hsa-miR-302a-5p, hsa-miR-5586-3p,
hsa-miR-155-5p, hsa-miR-454-5p, hsa-miR-28-5p, hsa-miR-183-3p, hsa-miR-6837-3p, hsa-miR-873-5p, hsa-miR-3663-5p, hsa-miR-4786-5p, hsa-miR-19a-3p, hsa-miR-17-3p, hsa-miR-664a-3p, hsa-miR-4761-5p, hsa-miR-548aq-5p, hsa-miR-744-3p, hsa-miR-329-5p, hsa-miR-146a-5p, hsa-miR-4433b-3p, hsa-miR-514b-5p, hsa-miR-18a-3p, hsa-miR-302a-3p, hsa-miR-5583-3p, hsa-miR-6855-5p, hsa-miR-4793-5p, hsa-miR-4755-5p, hsa-miR-548ax,
hsa-miR-518a-5p, hsa-miR-21-5p, hsa-miR-93-5p, hsa-miR-24-2-5p, hsa-miR-421, hsa-miR-193b-3p, hsa-miR-30e-3p, hsa-miR-4684-5p, hsa-miR-320a-3p, hsa-let-7f-2-3p, hsa-miR-186-5p, hsa-miR-3605-5p, hsa-let-7e-3p, hsa-miR-10a-5p, hsa-miR-887-5p, hsa-let-7f-5p, hsa-let-7a-2-3p, hsa-let-7i-5p, hsa-miR-509-3p, hsa-miR-363-5p, hsa-miR-1914-5p, hsa-miR-454-3p, hsa-miR-548j-5p, hsa-miR-518e-5p, hsa-miR-92a-3p,
hsa-miR-223-5p, hsa-miR-124-5p, hsa-miR-221-3p, hsa-miR-520b-3p, hsa-miR-376a-5p, hsa-miR-222-5p, hsa-miR-188-5p, hsa-miR-5000-3p, hsa-miR-1271-5p, hsa-miR-509-5p, hsa-miR-656-5p, hsa-miR-3130-3p, hsa-miR-3200-3p, hsa-miR-204-3p, hsa-miR-483-3p, hsa-miR-130b-5p, hsa-miR-3622a-3p, hsa-miR-659-3p, hsa-miR-518c-5p, hsa-miR-550a-5p, hsa-miR-3127-3p, hsa-miR-210-3p, hsa-miR-615-5p, hsa-miR-548h-3p, hsa-let-7c-3p,
hsa-miR-548ae-5p, hsa-miR-323a-3p, hsa-miR-30d-3p, hsa-miR-590-5p, hsa-miR-1247-3p, hsa-miR-25-3p, hsa-miR-494-3p, hsa-miR-676-5p, hsa-miR-561-3p, hsa-miR-136-3p, hsa-miR-18a-5p, hsa-miR-3928-3p, hsa-miR-1912-5p, hsa-miR-487a-3p, hsa-miR-4662a-5p, hsa-miR-425-3p, hsa-miR-652-3p, hsa-miR-193b-5p, hsa-let-7f-1-3p, hsa-miR-1277-3p, hsa-miR-6733-3p, hsa-miR-888-5p, hsa-miR-145-3p, hsa-miR-548e-5p, hsa-miR-589-3p,
hsa-let-7b-5p, hsa-miR-378a-5p, hsa-miR-493-3p, hsa-miR-342-3p, hsa-miR-655-5p, hsa-miR-4709-5p, hsa-miR-548a-3p, hsa-miR-202-3p, hsa-miR-208b-3p, hsa-miR-106a-5p, hsa-miR-139-5p, hsa-miR-6807-5p, hsa-miR-629-5p, hsa-miR-208a-5p, hsa-miR-889-5p, hsa-miR-122-3p, hsa-miR-138-2-3p, hsa-miR-518a-3p, hsa-miR-4676-3p, hsa-miR-218-1-3p, hsa-miR-1307-5p, hsa-miR-500a-5p, hsa-miR-342-5p, hsa-miR-548ap-3p, hsa-miR-548av-5p,
hsa-miR-6834-3p, hsa-miR-30c-5p, hsa-miR-199b-3p, hsa-miR-5004-3p, hsa-miR-411-3p, hsa-miR-597-5p, hsa-miR-552-3p, hsa-miR-1271-3p, hsa-miR-9903, hsa-miR-191-3p, hsa-miR-181a-2-3p, hsa-miR-4687-3p, hsa-miR-6505-5p, hsa-miR-103a-1-5p, hsa-miR-522-5p, hsa-miR-122b-3p, hsa-miR-6840-3p, hsa-miR-133a-5p, hsa-miR-128-2-5p, hsa-miR-585-5p, hsa-miR-103a-2-5p, hsa-miR-6758-3p, hsa-miR-523-5p, hsa-miR-143-3p, hsa-miR-556-3p,
hsa-miR-203a-3p, hsa-miR-380-3p, hsa-miR-5004-5p, hsa-miR-6741-3p, hsa-miR-1-5p, hsa-miR-423-5p, hsa-miR-99b-3p, hsa-let-7e-5p, hsa-miR-888-3p, hsa-miR-3664-5p, hsa-miR-2276-3p, hsa-miR-375-3p, hsa-miR-4746-5p, hsa-miR-3620-5p, hsa-miR-381-5p, hsa-miR-98-3p, hsa-miR-488-3p, hsa-miR-510-5p, hsa-miR-106b-5p, hsa-miR-1304-5p, hsa-miR-561-5p, hsa-miR-193a-3p, hsa-miR-942-5p, hsa-miR-369-3p, hsa-miR-26a-1-3p,
hsa-miR-548b-5p, hsa-miR-143-5p, hsa-miR-548h-5p, hsa-miR-190a-5p, hsa-miR-3144-3p, hsa-miR-1252-5p, hsa-miR-552-5p, hsa-miR-1301-5p, hsa-miR-4707-3p, hsa-miR-299-5p, hsa-miR-6514-3p, hsa-miR-181a-5p, hsa-miR-3173-3p, hsa-miR-3614-3p, hsa-miR-19a-5p, hsa-miR-6735-5p, hsa-miR-1298-3p, hsa-miR-339-5p, hsa-miR-135b-5p, hsa-miR-532-3p, hsa-miR-195-3p, hsa-miR-3677-3p, hsa-miR-652-5p, hsa-miR-3944-5p, hsa-miR-20b-5p,
hsa-miR-449b-5p, hsa-miR-26b-5p, hsa-miR-105-3p, hsa-miR-2115-3p, hsa-miR-629-3p, hsa-miR-1296-3p, hsa-miR-19b-3p, hsa-miR-542-5p, hsa-miR-3189-5p, hsa-miR-182-5p, hsa-miR-103a-3p, hsa-miR-3177-5p, hsa-miR-545-3p, hsa-miR-323b-5p, hsa-miR-3130-5p, hsa-miR-7154-5p, hsa-miR-511-3p, hsa-miR-338-3p, hsa-miR-425-5p, hsa-miR-25-5p, hsa-miR-6758-5p, hsa-miR-1185-1-3p, hsa-miR-659-5p, hsa-miR-192-3p, hsa-miR-548o-3p,
hsa-miR-1180-3p, hsa-miR-3614-5p, hsa-miR-3189-3p, hsa-miR-126-5p, hsa-miR-433-5p, hsa-miR-539-5p, hsa-miR-504-3p, hsa-miR-216a-5p, hsa-miR-335-5p, hsa-miR-6770-5p, hsa-miR-376a-2-5p, hsa-miR-23a-3p, hsa-miR-3620-3p, hsa-miR-3939, hsa-miR-4423-3p, hsa-miR-3617-5p, hsa-miR-589-5p, hsa-miR-3613-3p, hsa-miR-340-5p, hsa-miR-138-1-3p, hsa-miR-125a-3p, hsa-miR-744-5p, hsa-miR-299-3p, hsa-miR-6837-5p, hsa-miR-937-3p,
hsa-miR-3194-3p, hsa-miR-106b-3p, hsa-miR-30d-5p, hsa-miR-3065-3p, hsa-miR-519b-3p, hsa-miR-6769a-5p, hsa-miR-376b-5p, hsa-miR-510-3p, hsa-miR-329-3p, hsa-miR-183-5p, hsa-miR-424-5p, hsa-miR-320a-5p, hsa-miR-15a-3p, hsa-miR-3940-5p, hsa-miR-15a-5p, hsa-miR-27a-5p, hsa-miR-1298-5p, hsa-miR-26b-3p, hsa-miR-4709-3p, hsa-miR-767-3p, hsa-miR-181d-3p, hsa-miR-6793-3p, hsa-miR-32-3p, hsa-miR-375-5p, hsa-miR-219a-5p,
hsa-miR-135a-2-3p, hsa-miR-5000-5p, hsa-miR-548az-5p, hsa-miR-4423-5p, hsa-miR-100-5p, hsa-miR-6802-3p, hsa-miR-6842-3p, hsa-miR-30a-5p, hsa-miR-449c-3p, hsa-miR-6833-3p, hsa-miR-522-3p, hsa-miR-885-3p, hsa-miR-181c-3p, hsa-miR-370-5p, hsa-miR-34b-5p, hsa-miR-2110, hsa-miR-301b-5p, hsa-miR-6505-3p, hsa-miR-3613-5p, hsa-miR-7111-5p, hsa-miR-15b-3p, hsa-miR-203a-5p, hsa-miR-210-5p, hsa-miR-6741-5p, hsa-miR-873-3p,
hsa-miR-208b-5p, hsa-miR-6855-3p, hsa-miR-181b-3p, hsa-miR-135a-3p, hsa-miR-4524a-3p, hsa-miR-3616-5p, hsa-miR-195-5p, hsa-miR-153-3p, hsa-miR-32-5p, hsa-miR-7154-3p, hsa-miR-147b-5p, hsa-miR-512-5p, hsa-miR-7-5p, hsa-miR-519a-3p, hsa-miR-29b-3p, hsa-miR-376a-3p, hsa-miR-369-5p, hsa-miR-491-5p, hsa-miR-6820-5p, hsa-let-7b-3p, hsa-let-7d-3p, hsa-miR-22-5p, hsa-miR-1247-5p, hsa-miR-362-3p, hsa-miR-301a-5p,
hsa-miR-485-5p, hsa-miR-3064-5p, hsa-miR-193a-5p, hsa-miR-221-5p, hsa-miR-5682, hsa-miR-181c-5p, hsa-miR-146b-5p, hsa-miR-548a-5p, hsa-miR-22-3p, hsa-miR-181d-5p, hsa-miR-4796-5p, hsa-miR-548g-5p, hsa-miR-3144-5p, hsa-miR-3180-5p, hsa-miR-653-5p, hsa-miR-370-3p, hsa-miR-20a-3p, hsa-miR-6802-5p, hsa-miR-3140-3p, hsa-miR-148b-3p, hsa-miR-520c-5p, hsa-miR-874-3p
